# PMC4033420 F1

Organism: Homo sapiens
Source: Enrichr library PFOCR Pathways 2023
Set type: genes read from a pathway figure of a published paper
Resource: https://pfocr.wikipathways.org/

Genes (12):
- APC (APC regulator of Wnt signaling pathway)
- BAX (BCL2 associated X, apoptosis regulator)
- BCL2 (BCL2 apoptosis regulator)
- CASP3 (caspase 3)
- CASP9 (caspase 9)
- DCC (DCC netrin 1 receptor)
- KRAS (KRas proto-oncogene, GTPase)
- RALGDS (ral guanine nucleotide dissociation stimulator)
- SMAD2 (SMAD family member 2)
- SMAD3 (SMAD family member 3)
- SMAD4 (SMAD family member 4)
- TGFBR1 (transforming growth factor beta receptor 1)

Study: PMC4033420
